microRNA set: isoursodeoxycholate 7-beta-dehydrogenase (NAD+) activity (GO:0106282)
Species: Mus musculus
Database: miEAA, GO Annotations indirect mature

microRNAs (1):
mmu-miR-17-5p
